GASK1A (Homo sapiens): relations recorded in curated interaction databases

GASK1A interacts with CEACAM8 (BioGRID) [PMID 33961781]; CLEC12B (BioGRID) [PMID 33961781]; IFNE (IntAct/BioGRID) [PMID 28514442, 33961781]; LLCFC1 (BioGRID) [PMID 33961781]; LYPD4 (IntAct/BioGRID) [PMID 28514442]; LYZL1 (IntAct/BioGRID) [PMID 28514442]; SCGB2A2 (BioGRID) [PMID 33961781].